# PD139670

Organism: Homo sapiens
Source: Probes & Drugs

Targets (4):
- LMNA (lamin A/C): biochemical pActivity 4.65
- CTSK (cathepsin K): covalent
- MAPT (microtubule associated protein tau): biochemical pActivity 4.4
- ALDH1A1 (aldehyde dehydrogenase 1 family member A1): biochemical pActivity 4.7
